synaptic vesicle uncoating
Homo sapiens, Gene Ontology annotations

The removal of the protein coat on a synaptic vesicle following the pinching step at the end of budding from the presynaptic membrane.

Identifier: GO:0016191
Synonyms: synaptic vesicle coat depolymerization; synaptic vesicle coat protein depolymerization
Parent terms: is a clathrin coat disassembly; part of synaptic vesicle endocytosis
Aspect: biological process
Evidence codes: IBA biological aspect of ancestor; IEA electronic annotation; ISS sequence or structural similarity

Genes annotated directly (3):
- DNAJC6 (DnaJ heat shock protein family (Hsp40) member C6): involved in, IBA; IEA; ISS PMID:20160091
- GAK (cyclin G associated kinase): involved in, ISS PMID:20160091
- SYNJ1 (synaptojanin 1): involved in, ISS
